Organism: Homo sapiens
Source: Harmonizome dataset DisGeNET Gene-Disease Associations
Set type: disease
Association: gene-disease associations curated from genetic association studies
Measurement: genetic association by data aggregation from genome-wide association and other genetic association studies

Genes (7):
- GGT1 (gamma-glutamyltransferase 1)
- GGTLC3 (gamma-glutamyltransferase light chain family member 3)
- IGF1 (insulin like growth factor 1)
- SOST (sclerostin)
- TNFRSF11B (TNF receptor superfamily member 11b)
- TNFSF11 (TNF superfamily member 11)
- VDR (vitamin D receptor)

Gene set: Hepatic Osteodystrophy
Link: https://www.disgenet.org/browser/0/1/0/C0264010
